# Cilazapril Action Pathway

Organism: Homo sapiens
Source: SMPDB, Enrichment Map gene sets

Genes (3):
- ACE (angiotensin I converting enzyme)
- AGT (angiotensinogen)
- REN (renin)

Identifier: SMP0000147
